MAP kinase activity (GO:0004707)
Homo sapiens, miEAA, GO Annotations indirect mature

microRNAs (412):
hsa-let-7a-5p, hsa-let-7b-5p, hsa-let-7c-5p, hsa-let-7d-5p, hsa-let-7e-5p, hsa-let-7f-5p, hsa-let-7g-5p, hsa-let-7i-5p, hsa-miR-100-5p, hsa-miR-101-3p, hsa-miR-103a-3p, hsa-miR-106a-5p, hsa-miR-106b-5p, hsa-miR-107, hsa-miR-10a-3p, hsa-miR-10a-5p, hsa-miR-1183, hsa-miR-1200, hsa-miR-1208, hsa-miR-122-5p, hsa-miR-1226-5p, hsa-miR-1234-3p, hsa-miR-124-3p, hsa-miR-1244, hsa-miR-1250-3p,
hsa-miR-1252-3p, hsa-miR-1253, hsa-miR-1255a, hsa-miR-1255b-5p, hsa-miR-125a-3p, hsa-miR-125a-5p, hsa-miR-125b-5p, hsa-miR-1267, hsa-miR-1268a, hsa-miR-1268b, hsa-miR-1277-5p, hsa-miR-128-3p, hsa-miR-1285-5p, hsa-miR-129-5p, hsa-miR-1293, hsa-miR-1295b-3p, hsa-miR-1297, hsa-miR-1304-3p, hsa-miR-1305, hsa-miR-1307-3p, hsa-miR-130a-3p, hsa-miR-130b-3p, hsa-miR-132-3p, hsa-miR-135a-3p, hsa-miR-141-3p,
hsa-miR-142-5p, hsa-miR-143-3p, hsa-miR-143-5p, hsa-miR-1470, hsa-miR-150-5p, hsa-miR-153-5p, hsa-miR-154-3p, hsa-miR-155-5p, hsa-miR-15a-5p, hsa-miR-15b-5p, hsa-miR-16-5p, hsa-miR-17-5p, hsa-miR-181a-2-3p, hsa-miR-181a-5p, hsa-miR-181b-2-3p, hsa-miR-181b-3p, hsa-miR-181b-5p, hsa-miR-181c-5p, hsa-miR-185-3p, hsa-miR-186-3p, hsa-miR-18a-5p, hsa-miR-18b-3p, hsa-miR-18b-5p, hsa-miR-190a-3p, hsa-miR-1910-3p,
hsa-miR-192-5p, hsa-miR-195-5p, hsa-miR-196a-5p, hsa-miR-196b-5p, hsa-miR-197-3p, hsa-miR-199a-3p, hsa-miR-199b-5p, hsa-miR-19a-3p, hsa-miR-19a-5p, hsa-miR-19b-1-5p, hsa-miR-19b-2-5p, hsa-miR-19b-3p, hsa-miR-200a-3p, hsa-miR-202-3p, hsa-miR-205-5p, hsa-miR-2052, hsa-miR-20a-5p, hsa-miR-20b-5p, hsa-miR-2110, hsa-miR-214-3p, hsa-miR-215-3p, hsa-miR-215-5p, hsa-miR-216a-5p, hsa-miR-216b-5p, hsa-miR-2276-5p,
hsa-miR-23a-3p, hsa-miR-24-3p, hsa-miR-2682-3p, hsa-miR-2682-5p, hsa-miR-26a-5p, hsa-miR-26b-5p, hsa-miR-27a-3p, hsa-miR-27b-3p, hsa-miR-28-5p, hsa-miR-29a-5p, hsa-miR-301a-3p, hsa-miR-301b-3p, hsa-miR-302a-5p, hsa-miR-3064-3p, hsa-miR-30a-5p, hsa-miR-3115, hsa-miR-3120-3p, hsa-miR-3121-3p, hsa-miR-3134, hsa-miR-3135b, hsa-miR-3137, hsa-miR-3150a-3p, hsa-miR-3150b-3p, hsa-miR-3152-5p, hsa-miR-3157-3p,
hsa-miR-3157-5p, hsa-miR-3158-3p, hsa-miR-3164, hsa-miR-3177-5p, hsa-miR-3183, hsa-miR-3200-3p, hsa-miR-320a-3p, hsa-miR-320b, hsa-miR-329-3p, hsa-miR-335-3p, hsa-miR-335-5p, hsa-miR-34a-5p, hsa-miR-34b-3p, hsa-miR-34b-5p, hsa-miR-3605-5p, hsa-miR-3609, hsa-miR-3614-3p, hsa-miR-3616-5p, hsa-miR-362-3p, hsa-miR-3622b-5p, hsa-miR-363-5p, hsa-miR-3646, hsa-miR-3652, hsa-miR-3662, hsa-miR-3666,
hsa-miR-367-5p, hsa-miR-3671, hsa-miR-3672, hsa-miR-3682-5p, hsa-miR-3691-5p, hsa-miR-371b-3p, hsa-miR-375-3p, hsa-miR-378a-3p, hsa-miR-3914, hsa-miR-3920, hsa-miR-3927-3p, hsa-miR-3927-5p, hsa-miR-3935, hsa-miR-3936, hsa-miR-3941, hsa-miR-3942-3p, hsa-miR-409-3p, hsa-miR-423-3p, hsa-miR-424-5p, hsa-miR-4252, hsa-miR-4253, hsa-miR-4261, hsa-miR-4271, hsa-miR-4279, hsa-miR-4286,
hsa-miR-4287, hsa-miR-4294, hsa-miR-4295, hsa-miR-4297, hsa-miR-4301, hsa-miR-4304, hsa-miR-4307, hsa-miR-4324, hsa-miR-4420, hsa-miR-4423-5p, hsa-miR-4430, hsa-miR-4433a-3p, hsa-miR-4434, hsa-miR-4438, hsa-miR-4446-3p, hsa-miR-4454, hsa-miR-4458, hsa-miR-4465, hsa-miR-4469, hsa-miR-4482-3p, hsa-miR-4483, hsa-miR-4494, hsa-miR-449b-3p, hsa-miR-449c-5p, hsa-miR-4500,
hsa-miR-450a-2-3p, hsa-miR-4514, hsa-miR-4516, hsa-miR-451a, hsa-miR-4524a-3p, hsa-miR-4524a-5p, hsa-miR-4524b-3p, hsa-miR-4524b-5p, hsa-miR-4525, hsa-miR-4531, hsa-miR-4534, hsa-miR-454-3p, hsa-miR-454-5p, hsa-miR-4635, hsa-miR-4638-5p, hsa-miR-4639-3p, hsa-miR-4643, hsa-miR-4667-3p, hsa-miR-4675, hsa-miR-4680-5p, hsa-miR-4685-3p, hsa-miR-4689, hsa-miR-4690-3p, hsa-miR-4691-3p, hsa-miR-4691-5p,
hsa-miR-4692, hsa-miR-4695-3p, hsa-miR-4703-3p, hsa-miR-4708-5p, hsa-miR-4709-3p, hsa-miR-4712-3p, hsa-miR-4715-3p, hsa-miR-4719, hsa-miR-4723-3p, hsa-miR-4724-3p, hsa-miR-4725-3p, hsa-miR-4731-5p, hsa-miR-4735-3p, hsa-miR-4735-5p, hsa-miR-4741, hsa-miR-4761-3p, hsa-miR-4761-5p, hsa-miR-4762-5p, hsa-miR-4768-3p, hsa-miR-4770, hsa-miR-4773, hsa-miR-4774-3p, hsa-miR-4775, hsa-miR-4776-3p, hsa-miR-4784,
hsa-miR-4789-5p, hsa-miR-4795-5p, hsa-miR-4796-3p, hsa-miR-483-5p, hsa-miR-487a-3p, hsa-miR-494-3p, hsa-miR-497-5p, hsa-miR-498-5p, hsa-miR-499a-3p, hsa-miR-499b-3p, hsa-miR-499b-5p, hsa-miR-5000-5p, hsa-miR-5003-5p, hsa-miR-5010-5p, hsa-miR-5011-5p, hsa-miR-503-5p, hsa-miR-504-3p, hsa-miR-5088-5p, hsa-miR-511-3p, hsa-miR-513a-5p, hsa-miR-513b-5p, hsa-miR-5187-5p, hsa-miR-518a-5p, hsa-miR-5190, hsa-miR-519a-3p,
hsa-miR-519b-3p, hsa-miR-519c-3p, hsa-miR-519d-3p, hsa-miR-526b-3p, hsa-miR-527, hsa-miR-544b, hsa-miR-545-3p, hsa-miR-548ah-5p, hsa-miR-548au-3p, hsa-miR-548aw, hsa-miR-548c-3p, hsa-miR-548e-5p, hsa-miR-548u, hsa-miR-550a-3p, hsa-miR-5581-5p, hsa-miR-5589-3p, hsa-miR-5589-5p, hsa-miR-5590-3p, hsa-miR-5685, hsa-miR-5692a, hsa-miR-5693, hsa-miR-5696, hsa-miR-5697, hsa-miR-5698, hsa-miR-5703,
hsa-miR-573, hsa-miR-574-5p, hsa-miR-577, hsa-miR-579-3p, hsa-miR-584-5p, hsa-miR-585-3p, hsa-miR-585-5p, hsa-miR-590-3p, hsa-miR-599, hsa-miR-603, hsa-miR-607, hsa-miR-6085, hsa-miR-6088, hsa-miR-629-3p, hsa-miR-642a-5p, hsa-miR-643, hsa-miR-646, hsa-miR-6499-3p, hsa-miR-6501-5p, hsa-miR-6511a-5p, hsa-miR-6512-3p, hsa-miR-660-3p, hsa-miR-664a-3p, hsa-miR-664b-3p, hsa-miR-668-3p,
hsa-miR-6720-5p, hsa-miR-6734-3p, hsa-miR-6741-3p, hsa-miR-6745, hsa-miR-6756-5p, hsa-miR-6757-3p, hsa-miR-6759-3p, hsa-miR-6760-3p, hsa-miR-6763-5p, hsa-miR-6766-5p, hsa-miR-6769b-3p, hsa-miR-6770-5p, hsa-miR-6773-3p, hsa-miR-6777-3p, hsa-miR-6778-3p, hsa-miR-6780b-5p, hsa-miR-6781-3p, hsa-miR-6786-3p, hsa-miR-6787-3p, hsa-miR-6789-3p, hsa-miR-6791-3p, hsa-miR-6792-3p, hsa-miR-6795-5p, hsa-miR-6798-5p, hsa-miR-6800-5p,
hsa-miR-6802-5p, hsa-miR-6808-3p, hsa-miR-6808-5p, hsa-miR-6810-5p, hsa-miR-6813-3p, hsa-miR-6813-5p, hsa-miR-6814-5p, hsa-miR-6815-5p, hsa-miR-6817-3p, hsa-miR-6818-5p, hsa-miR-6820-3p, hsa-miR-6822-3p, hsa-miR-6829-3p, hsa-miR-6831-3p, hsa-miR-6831-5p, hsa-miR-6836-3p, hsa-miR-6838-5p, hsa-miR-6845-3p, hsa-miR-6846-3p, hsa-miR-6849-3p, hsa-miR-6853-5p, hsa-miR-6857-5p, hsa-miR-6858-5p, hsa-miR-6859-3p, hsa-miR-6862-5p,
hsa-miR-6864-3p, hsa-miR-6865-5p, hsa-miR-6867-3p, hsa-miR-6867-5p, hsa-miR-6869-5p, hsa-miR-6873-3p, hsa-miR-6883-3p, hsa-miR-6887-5p, hsa-miR-6888-5p, hsa-miR-6892-3p, hsa-miR-6893-5p, hsa-miR-6894-5p, hsa-miR-7107-5p, hsa-miR-7110-3p, hsa-miR-7111-3p, hsa-miR-7113-3p, hsa-miR-7159-3p, hsa-miR-7161-5p, hsa-miR-744-3p, hsa-miR-764, hsa-miR-766-3p, hsa-miR-769-5p, hsa-miR-7973, hsa-miR-8055, hsa-miR-8076,
hsa-miR-8082, hsa-miR-8087, hsa-miR-8485, hsa-miR-875-5p, hsa-miR-892b, hsa-miR-9-3p, hsa-miR-92b-3p, hsa-miR-93-5p, hsa-miR-940, hsa-miR-944, hsa-miR-98-5p, hsa-miR-99a-5p
